Compound: eslicarbazepine
Species: Homo sapiens
Database: Probes & Drugs

Targets (10):
- SCN10A (sodium voltage-gated channel alpha subunit 10): blocker; drug target
- SCN11A (sodium voltage-gated channel alpha subunit 11): blocker; drug target
- SCN1A (sodium voltage-gated channel alpha subunit 1): blocker; drug target
- SCN2A (sodium voltage-gated channel alpha subunit 2): blocker; drug target
- SCN3A (sodium voltage-gated channel alpha subunit 3): blocker; drug target
- SCN4A (sodium voltage-gated channel alpha subunit 4): blocker; drug target
- SCN5A (sodium voltage-gated channel alpha subunit 5): blocker; drug target
- SCN7A (sodium voltage-gated channel alpha subunit 7): blocker; drug target
- SCN8A (sodium voltage-gated channel alpha subunit 8): blocker; drug target
- SCN9A (sodium voltage-gated channel alpha subunit 9): blocker; drug target
